Goblet cell, Duodenum
Homo sapiens, CellMarker 2.0

Cell Ontology: CL:0000160
Papers: Mapping development of the human intestinal niche at single cell resolution. Cell stem cell 2020 (PMID 33278341)
Tissue: Duodenum
Condition: normal

Marker genes (1):
- MUC2 (mucin 2, oligomeric mucus/gel-forming): experiment (PMID 33278341)
